Organism: Macaca mulatta
Source: Gene Ontology annotations
Aspect: molecular function
Evidence codes: IEA electronic annotation

Genes annotated directly (1):
- TGM2 (transglutaminase 2): enables, IEA

GO term: histone dopaminyltransferase activity
Catalysis of the reaction: dopamine + L-glutaminyl-[histone] = 5-dopaminyl-L-glutamyl-[histone] + NH4+.
Identifier: GO:0120297
Parent terms: is a peptide dopaminyltransferase activity; is a histone modifying activity
